Transcription factor: NPAS4 (neuronal PAS domain protein 4)
Species: Homo sapiens
Database: ChEA3 tissue library, circulatory
Content: genes co-expressed with the factor in samples of this tissue

Co-expressed genes (300):
FBXL22, SIM2, SRF, CDKN2B, KCTD11, NTF4, SH3PXD2A, CNN1, MFAP3L, DACT1, TSHZ3, RUSC2, SYTL5, RPE65, ADAM12, MEOX1, LANCL2, COL16A1, NXPH4, RASL11B, BIRC7, ITGA11, ALDH1L2, FAM168A, TEAD3,
AZIN2, CHAC1, MC4R, NKAIN4, PI16, GLI2, NXPE2, VANGL2, ADM2, GLIPR2, VDR, THPO, INHBE, CGB7, CNOT6LP1, CILP2, CILP, SSC5D, RP11-48O20.5, CYS1, WNT11, FBLN5, CTB-60B18.15, CREB3L1, DPYSL3,
ASNS, PCK2, TAGLN, UNC5B, GXYLT2, IL11, LL0XNC01-116E7.4, GARS1, GLIS1, C17orf107, CLEC18B, EPHB3, MSRB3, FGF11, CACNG7, SLC6A9, ARHGEF40, COL1A1, BCL9L, CSDC2, OR7E7P, MTHFD2, TGFBI, CMTM4, GALNT10,
RP11-145E5.5, AVEN, KIF26B, OR52K3P, SEC24D, TGFB1I1, KIAA1755, ADCY7, TUFT1, TPM1, ADAMTS2, SMURF1, PRKAB2, TMEM87B, SRP68P3, TBC1D20, AEBP1, WNK4, SNX30, DERL1, USP35, ACTBL2, SH3BP1, SIPA1L1, CLTCL1,
AMIGO2, ITM2C, GRIN2D, DNAJC22, DIPK1A, MAPRE3, CIMAP1C, EMILIN1, ZP1, SNAI1, PACS1, ATP2C1, CDH2, NPTN, BRSK1, ZNF619P1, PDGFC, SERPINE4P, PSAT1, ARHGAP1, ZNF827, NKX2-2, DENND2B, EPB41L1, HERPUD1,
B4GALT1, ZFHX4, FAM106C, VWA1, NECAB2, DCLK2, SLC1A4, TM6SF2, SLC1A5, PHGDH, CARS1, CTIF, C3, ATP6V1B1, COL1A2, CDK14, ZC3H12A, MYL9, STC2, FBXL21P, MRTFA, GPC6, TMEM268, KSR1, STBD1,
RSU1, SHOX2, ENC1, LRP12, NDST1, HSD17B6, PRKD1, SIDT2, PCDHGB5, DLG5, KCNG1, LOXL1, C3orf80, RP11-219A15.1, PARVA, SMARCD3, MICAL2, PCDHB6, YARS1, RP11-29H23.5, CHRD, PRR5L, ASNSP1, ACOX3, ACTA2,
GMPPA, MYADM, PCDHGA3, PCED1B, SLC7A5, TMEM198, TPM2, BBOF1, ORMDL3, STK38, RP11-104C4.4, FERMT2, PDLIM2, PKNOX2, INHBA, MACROH2A2, GLI1, RP11-495P10.9, MCU, BET1L, DSTN, TNS3, CTH, PLPP1, OR4F1P,
DNAAF8, NUS1, TEAD1, ZNF469, OSCAR, TSPAN2, SLC35E1, TRAF3, LGALS3BP, MRAS, RPL23AP60, LL0XNC01-116E7.1, ARF4, GSDME, EFEMP2, ROBO1, CLDN14, RAB33A, SNX24, MSC, METAP1, RTL3, RAB32, KLF7, RP11-240B13.2,
ASPHD1, GLIS3, ARFGAP1, LARP6, NFIX, RP11-503I22.2, PENK, BMP1, SYDE1, DACT3, RUNX2, LOX, SERPINH1, SELENOM, PDLIM7, KCTD21, CNTNAP1, CHST6, FKBP10, SMIM10L2B, PYCR1, SPARC, BDNF, RP11-302B13.5, RP11-403I13.10,
CTD-2207O23.3, RFTN1, AC138969.4, POFUT2, GPR87, CERCAM, OSMR, MFAP5, RP11-629P16.1, ATG13, COL5A1, EDA2R, RNASE7, CALD1, PMM1, KDELR3, FOXD1, RCC2P5, MYRF, CD200, SERPINE2, NDEL1, HDDC2, SDC3, TIMP2,
TRIM29, TGFB2, SLC31A1, ALDH1B1, C22orf46P, LMOD1, GPR176, FTH1P15, AC241585.1, EPS8L2, ZDHHC9, PPIAP32, MAGED4B, SLC46A2, ADAMTS12, TFG, IGFBP3, C11orf24, CDH20, MAGED4, FGFRL1, GALNT2, SLC15A5, C1QTNF1, SEMA3C
